# ZFP30

Organism: Homo sapiens
Source: miEAA, miRTarBase mature

microRNAs (70):
- hsa-miR-192-5p
- hsa-miR-5011-5p
- hsa-miR-7109-5p
- hsa-miR-4294
- hsa-miR-3622b-3p
- hsa-miR-202-5p
- hsa-miR-10a-5p
- hsa-miR-6780a-3p
- hsa-miR-215-5p
- hsa-miR-122-3p
- hsa-miR-92a-1-5p
- hsa-miR-7111-3p
- hsa-miR-337-3p
- hsa-miR-7110-3p
- hsa-miR-367-5p
- hsa-miR-3667-3p
- hsa-miR-646
- hsa-miR-222-3p
- hsa-miR-6895-3p
- hsa-miR-2355-5p
- hsa-miR-1303
- hsa-miR-6751-5p
- hsa-miR-877-3p
- hsa-miR-6778-3p
- hsa-miR-6881-3p
- hsa-miR-4691-3p
- hsa-miR-3685
- hsa-miR-6752-5p
- hsa-miR-744-3p
- hsa-miR-384
- hsa-miR-6881-5p
- hsa-miR-4722-3p
- hsa-miR-6842-5p
- hsa-miR-1267
- hsa-miR-6868-3p
- hsa-miR-6803-5p
- hsa-miR-3157-5p
- hsa-miR-7110-5p
- hsa-miR-3606-3p
- hsa-miR-610
- hsa-miR-24-3p
- hsa-miR-3622a-3p
- hsa-miR-221-3p
- hsa-miR-555
- hsa-miR-1976
- hsa-miR-7977
- hsa-miR-3942-3p
- hsa-miR-6727-3p
- hsa-miR-4279
- hsa-miR-4530
- hsa-miR-1207-3p
- hsa-miR-6817-3p
- hsa-miR-6747-3p
- hsa-miR-6082
- hsa-miR-410-3p
- hsa-miR-154-5p
- hsa-miR-6501-5p
- hsa-miR-6734-3p
- hsa-miR-513a-3p
- hsa-miR-4756-3p
- hsa-miR-513c-3p
- hsa-miR-3919
- hsa-miR-6873-3p
- hsa-miR-4423-5p
- hsa-miR-1247-3p
- hsa-miR-4284
- hsa-miR-6835-5p
- hsa-miR-1275
- hsa-miR-4665-5p
- hsa-miR-5580-3p
